# Exercise-induced muscle fatigue

Organism: Homo sapiens
Source: Enrichr library DisGeNET
Set type: genes associated with a disease
Resource: https://www.disgenet.org

Genes (9):
- KCNE3 (potassium voltage-gated channel subfamily E regulatory subunit 3)
- SLC16A1 (solute carrier family 16 member 1)
- GABRA3 (gamma-aminobutyric acid type A receptor subunit alpha3)
- SCN4A (sodium voltage-gated channel alpha subunit 4)
- AMPD3 (adenosine monophosphate deaminase 3)
- KCNJ18 (potassium inwardly rectifying channel subfamily J member 18)
- CACNA1S (calcium voltage-gated channel subunit alpha1 S)
- DMD (dystrophin)
- AMPD1 (adenosine monophosphate deaminase 1)
